regulation of response to food
Sus scrofa, Gene Ontology annotations

Any process that modulates the frequency, rate or extent of a response to a food stimulus.

Identifier: GO:0032095
Parent terms: is a regulation of response to nutrient levels
Regulates: regulates response to food
Child terms with annotated genes: negative regulation of response to food (7); positive regulation of response to food (4)
Aspect: biological process
Evidence codes: IEA electronic annotation; ISS sequence or structural similarity

Genes annotated directly (2):
- PRKCG (protein kinase C gamma): involved in, IEA
- GHRL (ghrelin and obestatin prepropeptide): involved in, IEA; ISS

Further genes annotated to more specific terms (10):
LEP, GHSR, GPR45, NENF, CARTPT, PPARA, NPY, MKKS, AGRP, MC4R
